Gene set: TG(20:2n6/22:5(7Z,10Z,13Z,16Z,19Z)/22:5(7Z,10Z,13Z,16Z,19Z))
Species: Homo sapiens
Database: Harmonizome dataset HMDB Metabolites of Enzymes
Link: http://www.hmdb.ca/metabolites/HMDB53625
Set type: metabolite
Association: protein-metabolite associations by manual literature curation
Measurement: association by literature curation

Genes (34):
- APOA1 (apolipoprotein A1)
- APOA4 (apolipoprotein A4)
- APOA5 (apolipoprotein A5)
- APOB (apolipoprotein B)
- APOC3 (apolipoprotein C3)
- APOE (apolipoprotein E)
- CD36 (CD36 molecule (CD36 blood group))
- CEL (carboxyl ester lipase)
- CES1 (carboxylesterase 1)
- CETP (cholesteryl ester transfer protein)
- CPT1A (carnitine palmitoyltransferase 1A)
- CPT1B (carnitine palmitoyltransferase 1B)
- CPT2 (carnitine palmitoyltransferase 2)
- DGAT1 (diacylglycerol O-acyltransferase 1)
- DGAT2 (diacylglycerol O-acyltransferase 2)
- LIPA (lipase A, lysosomal acid type)
- LIPC (lipase C, hepatic type)
- LIPE (lipase E, hormone sensitive type)
- LIPF (lipase F, gastric type)
- LIPG (lipase G, endothelial type)
- LPL (lipoprotein lipase)
- MGLL (monoglyceride lipase)
- MOGAT1 (monoacylglycerol O-acyltransferase 1)
- MOGAT2 (monoacylglycerol O-acyltransferase 2)
- MOGAT3 (monoacylglycerol O-acyltransferase 3)
- MTTP (microsomal triglyceride transfer protein)
- P4HB (prolyl 4-hydroxylase subunit beta)
- PLB1 (phospholipase B1)
- PNLIP (pancreatic lipase)
- PNLIPRP1 (pancreatic lipase related protein 1)
- PNLIPRP2 (pancreatic lipase related protein 2 (gene/pseudogene))
- PNPLA3 (patatin like domain 3, 1-acylglycerol-3-phosphate O-acyltransferase)
- PNPLA4 (patatin like domain 4, phospholipase and triacylglycerol lipase)
- SLC27A1 (solute carrier family 27 member 1)
